Organism: Canis lupus familiaris
Source: Gene Ontology annotations
Aspect: biological process
Evidence codes: IBA biological aspect of ancestor; IEA electronic annotation

Genes annotated directly (1):
- LOC611691 (protein pitchfork-like): involved in, IBA

Genes annotated directly: involved in, IBA; IEA (11):
- ARMC2 (armadillo repeat containing 2)
- CATIP (ciliogenesis associated TTC17 interacting protein)
- CCDC32 (coiled-coil domain containing 32)
- CEP78 (centrosomal protein 78)
- CFAP126 (cilia and flagella associated protein 126)
- DRC9 (dynein regulatory complex subunit 9)
- FAM161A (FAM161 centrosomal protein A)
- FAM161B (FAM161 centrosomal protein B)
- KIFAP3 (kinesin associated protein 3)
- MNS1 (meiosis specific nuclear structural 1)
- TSGA10IP (testis specific 10 interacting protein)

Genes annotated directly: involved in, IEA (6):
- NHERF1 (NHERF family PDZ scaffold protein 1)
- PRICKLE1 (prickle planar cell polarity protein 1)
- RTTN (rotatin)
- TTC17 (tetratricopeptide repeat domain 17)
- WDPCP (WD repeat containing planar cell polarity effector)
- WDR19 (WD repeat domain 19)

Further genes annotated to more specific terms (279):
A0A8I3NTK6, A0A8I3PR12, A0A8I3PRD2, A0A8I3PRG4, A0A8I3PWR9, A0A8I3RSS6, A0A8I3S8X7, ABLIM1, ABLIM3, ADAMTS20, ADAMTS9, ADPRS, AHI1, ALPK1, ARL13B, ARL3, ARMC12, ARMC9, ASAP1, ATP6V1D, ATXN10, AVIL, B9D1, BBIP1, BBOF1,
BBS1, BBS10, BBS2, BBS4, BBS5, BBS7, BBS9, C2CD3, CC2D2A, CCDC13, CCDC146, CCDC15, CCDC181, CCDC28B, CCDC39, CCDC40, CCDC57, CCDC63, CCDC66, CCNO, CCP110, CDC14A, CEP126, CEP131, CEP162,
CEP164, CEP19, CEP20, CEP250, CEP290, CEP41, CEP70, CEP83, CEP89, CFAP157, CFAP161, CFAP184, CFAP20, CFAP206, CFAP221, CFAP263, CFAP298, CFAP43, CFAP44, CFAP47, CFAP53, CFAP54, CFAP61, CFAP65, CFAP70,
CFAP91, CFAP97D1, CIBAR1, CIBAR2, CILK1, CPAP, CPLANE1, CPLANE2, DAW1, DCDC2, DCTN1, DCX, DISC1, DNAAF1, DNAAF11, DNAAF19, DNAAF2, DNAAF3, DNAAF4, DNAAF5, DNAAF6, DNAH1, DNAH12, DNAH17, DNAH2,
DNAH3, DNAH7, DNAH8, DNAI1, DNAI2, DNAI3, DNAI4, DNAJB13, DNAL1, DNMBP, DRC1, DRC2, DRC4, DRC7, DUSP23, DYNC2I1, DYNC2I2, DYNC2LI1, DYNLL1, DYNLT2B, DZIP1, DZIP1L, EHD1, EHD2, EHD3,
EHD4, ELMOD1, ELMOD3, EXOC4, FAM149B1, FBF1, FBXW8, FHDC1, FOXJ1, FUZ, GK2, GORAB, GRK2, GSN, HDAC6, HOATZ, HYDIN, HYLS1, IFT122, IFT140, IFT172, IFT20, IFT25, IFT27, IFT38,
IFT43, IFT46, IFT52, IFT54, IFT56, IFT57, IFT74, IFT80, IFT81, IFT88, INTU, IQCB1, IQUB, JHY, KCNF1, KCNQ1, KCTD10, KIAA0586, KIAA0753, KIF19, KIF2B, KIF2C, KIF3B, KIF3C, LCA5,
LCA5L, LOC119868838, LOC119869086, LOC119881789, LRGUK, LRRC23, LRRC45, LRRC46, MAK, MCIDAS, MEIG1, MICALL1, MKKS, MKS1, NDUFAF2, NEDD9, NME7, NME8, NPHP1, NPHP3, NUDCD3, OCRL, ODAD1, ODAD3, ODAD4,
OFD1, PARVA, PCM1, PIBF1, PIERCE1, PIERCE2, PLA2G3, PLK4, POC1A, POC1B, PTPDC1, PTPN23, RAB17, RAB23, RAB8A, RABL2B, RFX2, RILP, RILPL1, RILPL2, RP1, RP1L1, RPGR, RPGRIP1, RPGRIP1L,
RSPH1, RSPH4A, RSPH9, SCLT1, SMIM27, SNAP29, SNX10, SPACA9, SPAG16, SPAG17, SPAG6, SPATA6, SPEF2, SSX2IP, STK36, TBC1D21, TBC1D31, TBC1D32, TCTN1, TCTN3, TEKT1, TEKT3, TEKT4, TEKT5, TMEM107,
TMEM138, TMEM17, TMEM216, TMEM231, TMEM237, TMEM67, TMEM80, TPGS1, TRAPPC14, TTBK2, TTC12, TTC21A, TTC21B, TTC30A, TTC39C, TTC8, TTLL3, TTLL5, TTLL8, TXNDC15, UBXN10, UNC119B, WDR11, WDR35, WDR44,
WDR90, YIF1B, ZMYND10, ZMYND12

GO term: cilium organization
A process that is carried out at the cellular level which results in the assembly, arrangement of constituent parts, or disassembly of a cilium, a specialized eukaryotic organelle that consists of a filiform extrusion of the cell surface. Each cilium is bounded by an extrusion of the cytoplasmic membrane, and contains a regular longitudinal array of microtubules, anchored basally in a centriole.
Identifier: GO:0044782
Synonyms: microtubule-based flagellum organization
Parent terms: is a organelle organization; is a plasma membrane bounded cell projection organization
Child terms with annotated genes: ciliary basal body organization (4); intraciliary transport (36); cilium assembly (272); cilium disassembly (4)
